GAD Gene-Disease Associations
Organism: Homo sapiens
Source: Harmonizome
Gene-disease associations curated from genetic association studies

osteonecrosis; thrombophilia; hypofibrinolysis: SERPINE1
  disease cluster belonging to disease group metabolic (Genetic Association Database)
citrullinemia, adult-onset type ii; hepatitis, neonatal associated with cholestasis: SLC25A13
  disease cluster belonging to disease group metabolic (Genetic Association Database)
heroin use and response to methadone treatment: DRD2
  disease cluster belonging to disease group chemdependency (Genetic Association Database)
adenocarcinoma, papillary; neoplasm invasiveness; thyroid neoplasm; thyroid neoplasms: BRAF
  disease cluster belonging to disease group cancer (Genetic Association Database)
asthma. asthma severity: CCL2
  disease cluster belonging to disease group immune (Genetic Association Database)
digestive system neoplasms: PTGS2
activated protein c resistance; factor v deficiency; pulmonary embolism; pulmonary embolisms; thrombophilia; venous thrombosis: F5
  disease cluster belonging to disease group cardiovascular (Genetic Association Database)
pneumococcal infections: CD14, FCGR2A, MBL2, NOS2, TLR2, TLR4
  Infections with bacteria of the species STREPTOCOCCUS PNEUMONIAE. (Experimental Factor Ontology, EFO_0000772)
arthritis; arthritis, rheumatoid;: HLA-DRB1
  disease cluster belonging to disease group immune (Genetic Association Database)
cystic fibrosis; hypersensitivity; infection; nasal polyps; rhinitis; sinusitis: CFTR
  disease cluster belonging to disease group other (Genetic Association Database)
pancreatic cancer; pancreatitis, chronic: SPINK1
  disease cluster belonging to disease group cancer (Genetic Association Database)
astrocytoma; brain neoplasms; ependymoma; glioma; neoplasm metastasis; oligodendroglioma: GSTM1, GSTP1, GSTT1
  disease cluster belonging to disease group cancer (Genetic Association Database)
bilirubin; hemolysis: UGT1A1
  disease cluster belonging to disease group metabolic (Genetic Association Database)
apoplexy; arterial occlusive diseases; atherosclerosis; brain ischemia; carotid artery diseases; embolism; ischemic attack, transient; stroke; transient ischemic attack: CCR5
  disease cluster belonging to disease group cardiovascular (Genetic Association Database)
stroke, lacunar; small-vessel disease: EDN1, EDNRA, EDNRB
  disease cluster belonging to disease group cardiovascular (Genetic Association Database)
diabetes, type 1; il-1ri: IL1R1
  disease cluster belonging to disease group immune (Genetic Association Database)
heart diseases; hemochromatosis; liver cirrhosis: HFE
  disease cluster belonging to disease group cardiovascular (Genetic Association Database)
cystic fibrosis; familial mediterranean fever: MEFV
  disease cluster belonging to disease group other (Genetic Association Database)
asthma, aspirin-induced; urticaria, aspirin-intolerant: ALOX5
  disease cluster belonging to disease group immune (Genetic Association Database)
alcoholism-related traits: GRIN1, GRIN2B
  disease cluster belonging to disease group chemdependency (Genetic Association Database)
carcinoma; colonic polyps; colorectal neoplasms: BRAF, KRAS, PIK3CA
  disease cluster belonging to disease group cancer (Genetic Association Database)
diabetes, post-renal transplant; post-renal transplant diabetes: GCK
  disease cluster belonging to disease group metabolic (Genetic Association Database)
chromosome deletion; pancreatic neoplasms: KRAS, TP53
  disease cluster belonging to disease group cancer (Genetic Association Database)
triglycerides; insulin; cardiovascular disease risk: ADIPOQ
  disease cluster belonging to disease group metabolic (Genetic Association Database)
adenomatous polyps; colorectal neoplasms; neoplasm recurrence, local: IL10
  disease cluster belonging to disease group cancer (Genetic Association Database)
dna damage; glaucoma, open-angle; mitochondrial diseases: FAS, GSTM1, OGG1
  disease cluster belonging to disease group vision (Genetic Association Database)
vitamins and metabolites in pregnant women and neonates: FOLH1, MTHFR, RFC1
  disease cluster belonging to disease group reproduction (Genetic Association Database)
postoperative complications; venous thrombosis: F2
  disease cluster belonging to disease group unknown (Genetic Association Database)
ovarian diseases: BMP15, BRCA1, BRCA2, FMR1
dermatitis, atopic; eczema allergic; job's syndrome: STAT3
  disease cluster belonging to disease group immune (Genetic Association Database)
